# d3induced

Organism: Homo sapiens
Source: Harmonizome dataset GeneRIF Biological Term Annotations
Set type: biological term
Association: gene-biological term associations from literature-supported statements describing functions of genes
Measurement: association by literature curation

Genes (7):
BECN1 IGFBP3 KSR1 KSR2 MAP3K8 MAPK8 TRPV6
